# Post-vaccination yellow fever

Organism: Homo sapiens
Source: Human Phenotype Ontology gene annotations

Infection with the yellow fever virus of the live-attenuated vaccine.

Genes with this phenotype in their diseases (1):
- IFNAR1 (interferon alpha and beta receptor subunit 1): immunodeficiency 106, susceptibility to viral infections (OMIM:619935, 1/1)

Identifier: HP:0034310
Synonyms: Postvaccination yellow fever
Parent terms: is a Infection following live vaccination
